Organism: Drosophila melanogaster
Source: Alliance of Genome Resources curated wild-type expression

Genes expressed here (1):
- fru (fruitless): (adult stage, immunohistochemistry) PMID:24440391; (adult stage, in situ reporter) PMID:18786359; 1 more

Structure: adult fruitless pIP-b neuron
Adult fruitless neuron with its cell body located between the lateral superior protocerebrum and the optic lobe (Yu et al., 2010). It projects ventrally, arborizing in the dorsal anterior lobula then follows the great commissure to the contralateral lobula (Yu et al., 2010). It develops from neuroblast VPNp1 (Ito et al., 2013; Yu et al., 2013). There are approximately 24 of these cells per hemisphere (Cachero et al., 2010).
Identifier: FBbt:00110481
Synonyms: adult fru-Lv neuron; adult fruitless Lv2 neuron; adult fruitless pIP8 neuron; DC neuron; fru-pIP-b
Parent terms: is a fruitless expressing neuron; is a adult VPNp1 lineage neuron
